# DIPHENYLPYRALINE

Organism: Homo sapiens
Source: Probes & Drugs

Targets (16):
- ADRA1A (adrenoceptor alpha 1A): cellular pActivity 4.87
- ADRA2A (adrenoceptor alpha 2A): biochemical pActivity 5.13
- AMPC: biochemical pActivity 4.05
- CHRM1 (cholinergic receptor muscarinic 1): cellular pActivity 7.01
- CHRM2 (cholinergic receptor muscarinic 2): biochemical pActivity 6.76
- CYP2D6 (cytochrome P450 family 2 subfamily D member 6 (gene/pseudogene)): biochemical pActivity 5.2
- DRD1 (dopamine receptor D1): biochemical pActivity 5.12
- DRD3 (dopamine receptor D3): biochemical pActivity 6.14
- HRH1 (histamine receptor H1): antagonist; biochemical pActivity 8.49; drug target
- HRH3 (histamine receptor H3): biochemical pActivity 4.81
- HTR1A (5-hydroxytryptamine receptor 1A): biochemical pActivity 4.88
- KCNH2 (potassium voltage-gated channel subfamily H member 2): biochemical pActivity 5.06
- MAPK1 (mitogen-activated protein kinase 1): biochemical pActivity 4.4
- OPRM1 (opioid receptor mu 1): biochemical pActivity 5.24
- SLC6A2 (solute carrier family 6 member 2): biochemical pActivity 5.72
- SLC6A3 (solute carrier family 6 member 3): inhibitor; biochemical pActivity 6.36
